CTD Gene-Chemical Interactions
Organism: Homo sapiens
Source: Harmonizome
Chemical-gene interactions curated from literature

FSHB, IGF1R (AG 538)
ALB, CXCL1, IL6, TNF (JTE 607)
CYP19A1 (YM 511)
NFKB1, NFKBIA, RELA (B 581; A dipeptide obtained from the tetrapeptide Cys-Val-Phe-Met by reduction of the amide carbonyl groups of the Cys and Val residues. (Chemical Entities of Biological Interest Ontology, CHEBI_83620))
DIO1, DIO2, RXRA, RXRG, TSHB (LG 268)
CASP3, CYCS (ioversol)
CD74, ICAM1, SELE (SP 5186)
AR (butamben)
ACHE, PREP, SLC22A2 (Piracetam)
CCND1, CDH1, NOS2, PTGS2 (Ro 24-5531)
AKT1, COX4I1, NDUFB8, NFE2L2, UQCRC1 (tricarbonylchloro(glycinato)ruthenium(II))
DRD2, DRD3 (Piribedil)
CREB1, FN1, MAPK1, MAPK3, S1PR2 (JTE 013)
CYP3A4 (SPD-304)
ABCB11, DRD2 (Cinnarizine)
CASP3, CASP7 (fipexide)
AHR, GSTT1 (Hydrocarbons, Halogenated)
NOS2, PTGS2, TNF (delphinidin 3-O-glucopyranoside)
CYP17A1 (3-hydroxy-17-(1H-1,2,3-triazol-1-yl)androsta-5,16-diene)
MPO (irsogladine)
BTK (PCI 32765)
STAR (Ru 360)
CXCL2, CXCL8, IL1A, IL2, IL6 (imidazolidinyl urea)
IFNG, IL4, IL5 (4-bromophenacyl bromide)
CASP3, PRKD1, SOD1, SOD2, TF (Manganese Compounds)
ESR2, IL1A, IL6, MMP9, TIMP1 (2,2,2-trichloroethanol; A chloroethanol that has formula C2H3Cl3O. (Chemical Entities of Biological Interest Ontology, CHEBI_28094))
INS (Pentolinium Tartrate; The bitartrate salt of pentolinium. (Chemical Entities of Biological Interest Ontology, CHEBI_55326))
CCND1, CTNNB1, CTNNBIP1 (XAV939; A thiopyranopyrimidine in which a 7,8-dihydro-5H-thiopyrano[4,3-d]pyrimidine skeleton is substituted at C-4 by a hydroxy group and at C-2 by a para-(trifluoromethyl)phenyl group. (Chemical Entities of Biological Interest Ontology, CHEBI_62878))
CHRM1, CHRM3, CHRM4, TACR1 (WIN 62577)
OPRD1, OPRK1, OPRM1 (Hydrocodone; An organic heteropentacyclic compound that has formula C18H21NO3. (Chemical Entities of Biological Interest Ontology, CHEBI_5779))
